# Mesenchymal cells, Osteoclast

Organism: Mus musculus
Source: singleCellBase
Tissue: Osteoclast

Markers, PMID 33288951 (3):
Col1a2 Sparc Col1a1

Papers: Stepwise cell fate decision pathways during osteoclastogenesis at single-cell resolution
